negative regulation of Wnt signaling pathway involved in heart development
Gallus gallus, Gene Ontology annotations

Any process that decreases the rate, frequency, or extent of the series of molecular signals initiated by binding of Wnt protein to a frizzled family receptor on the surface of the target cell, resulting a change in cell state that contributes to the progression of the heart over time.

Identifier: GO:0003308
Synonyms: negative regulation of Wnt receptor signaling pathway involved in heart development; negative regulation of Wnt receptor signalling pathway involved in heart development; negative regulation of Wnt-activated signaling pathway involved in heart development
Parent terms: is a negative regulation of Wnt signaling pathway; is a negative regulation of developmental process; is a negative regulation of multicellular organismal process
Regulates: negatively regulates Wnt signaling pathway involved in heart development
Aspect: biological process
Evidence codes: IEA electronic annotation

Genes annotated directly (1):
- ALPK2 (alpha kinase 2): involved in, IEA
